Organism: Homo sapiens
Source: GenCC gene-disease validity submissions

Genes (1):
- APP (amyloid beta precursor protein): supportive (autosomal dominant, Orphanet) PMID:18413473

Disease: ABeta amyloidosis, Arctic type
Identifier: MONDO:0017949
